Disease: hearing loss, autosomal recessive
Species: Homo sapiens
Database: GenCC gene-disease validity submissions
Identifier: MONDO:0019588

Genes (76):
- TMTC4 (transmembrane O-mannosyltransferase targeting cadherins 4): supportive (autosomal recessive, Orphanet) PMID:37943620
- TPRN (taperin): supportive (autosomal recessive, Orphanet) PMID:20301607 PMID:24148127
- SLC26A4 (solute carrier family 26 member 4): supportive (autosomal recessive, Orphanet) PMID:20301607 PMID:24148127
- TMPRSS3 (transmembrane serine protease 3): supportive (autosomal recessive, Orphanet) PMID:20301607 PMID:24148127
- SYNE4 (spectrin repeat containing nuclear envelope family member 4): supportive (autosomal recessive, Orphanet) PMID:20301607 PMID:23348741
- CLDN14 (claudin 14): supportive (autosomal recessive, Orphanet) PMID:20301607 PMID:24148127
- GJB2 (gap junction protein beta 2): supportive (autosomal recessive, Orphanet) PMID:20301607 PMID:24148127
- S1PR2 (sphingosine-1-phosphate receptor 2): supportive (autosomal recessive, Orphanet) PMID:26805784
- SLC22A4 (solute carrier family 22 member 4): limited (autosomal recessive, ClinGen) PMID:27023905 PMID:33643381
- COL11A2 (collagen type XI alpha 2 chain): supportive (autosomal recessive, Orphanet) PMID:20301607 PMID:24148127
- BDP1 (BDP1 general transcription factor IIIB subunit): supportive (autosomal recessive, Orphanet) PMID:24312468
- LHFPL5 (LHFPL tetraspan subfamily member 5): supportive (autosomal recessive, Orphanet) PMID:20301607 PMID:24148127
- ILDR1 (immunoglobulin like domain containing receptor 1): supportive (autosomal recessive, Orphanet) PMID:24148127
- PJVK (pejvakin): supportive (autosomal recessive, Orphanet) PMID:20301607 PMID:24148127
- GJB6 (gap junction protein beta 6): supportive (autosomal recessive, Orphanet) PMID:20301607 PMID:24148127
- ADCY1 (adenylate cyclase 1): limited (autosomal recessive, Labcorp Genetics (formerly Invitae)) PMID:24482543; supportive (autosomal recessive, Orphanet) PMID:24482543
- TMEM132E (transmembrane protein 132E): limited (autosomal recessive, ClinGen) PMID:25331638 PMID:31656313; supportive (autosomal recessive, Orphanet) PMID:25331638
- GJB3 (gap junction protein beta 3): supportive (autosomal recessive, Orphanet) PMID:10587579
- OTOGL (otogelin like): supportive (autosomal recessive, Orphanet) PMID:23122586
- GRXCR1 (glutaredoxin and cysteine rich domain containing 1): supportive (autosomal recessive, Orphanet) PMID:20301607 PMID:24148127
- TRIOBP (TRIO and F-actin binding protein): definitive (autosomal recessive, ClinGen) PMID:16385457 PMID:16385458; supportive (autosomal recessive, Orphanet) PMID:20301607 PMID:24148127
- PTPRQ (protein tyrosine phosphatase receptor type Q): definitive (unknown, ClinGen); supportive (autosomal recessive, Orphanet) PMID:20301607 PMID:24148127
- SLC26A5 (solute carrier family 26 member 5): supportive (autosomal recessive, Orphanet) PMID:20301607 PMID:24148127
- BSND (barttin CLCNK type accessory subunit beta): supportive (autosomal recessive, Orphanet) PMID:20301607
- MYO3A (myosin IIIA): supportive (autosomal recessive, Orphanet) PMID:20301607 PMID:24148127
- PNPT1 (polyribonucleotide nucleotidyltransferase 1): supportive (autosomal recessive, Orphanet) PMID:23084290
- CABP2 (calcium binding protein 2): supportive (autosomal recessive, Orphanet) PMID:22981119
- ESPN (espin): supportive (autosomal recessive, Orphanet) PMID:20301607 PMID:24148127
- EPS8L2 (EPS8 signaling adaptor L2): supportive (autosomal recessive, Orphanet) PMID:26282398
- RIPOR2 (RHO family interacting cell polarization regulator 2): supportive (autosomal recessive, Orphanet) PMID:24958875
- HGF (hepatocyte growth factor): supportive (autosomal recessive, Orphanet) PMID:20301607 PMID:24148127
- ESRRB (estrogen related receptor beta): supportive (autosomal recessive, Orphanet) PMID:20301607 PMID:24148127
- CIB2 (calcium and integrin binding family member 2): supportive (autosomal recessive, Orphanet) PMID:23023331 PMID:24148127
- MYO15A (myosin XVA): supportive (autosomal recessive, Orphanet) PMID:20301607 PMID:24148127
- ROR1 (ROR family WNT receptor 1): supportive (autosomal recessive, Orphanet) PMID:27162350
- MINAR2 (membrane integral NOTCH2 associated receptor 2): supportive (autosomal recessive, Orphanet) PMID:35727972
- RDX (radixin): supportive (autosomal recessive, Orphanet) PMID:20301607 PMID:24148127
- WBP2 (WW domain binding protein 2): limited (autosomal recessive, ClinGen) PMID:26881968; supportive (autosomal recessive, Orphanet) PMID:26881968
- OTOG (otogelin): supportive (autosomal recessive, Orphanet) PMID:23122587
- PCDH15 (protocadherin related 15): supportive (autosomal recessive, Orphanet) PMID:20301607 PMID:24148127
- WHRN (whirlin): supportive (autosomal recessive, Orphanet) PMID:20301607 PMID:24148127
- CEACAM16 (CEA cell adhesion molecule 16, tectorial membrane component): supportive (autosomal recessive, Orphanet) PMID:29703829
- MYO6 (myosin VI): supportive (autosomal recessive, Orphanet) PMID:20301607 PMID:24148127
- DCDC2 (doublecortin domain containing 2): supportive (autosomal recessive, Orphanet) PMID:25601850
- SLITRK6 (SLIT and NTRK like family member 6): supportive (autosomal recessive, Orphanet) PMID:23543054
- LMX1A (LIM homeobox transcription factor 1 alpha): limited (autosomal recessive, Ambry Genetics)
- TBC1D24 (TBC1 domain family member 24): supportive (autosomal recessive, Orphanet) PMID:24387994
- MET (MET proto-oncogene, receptor tyrosine kinase): supportive (autosomal recessive, Orphanet) PMID:25941349
- GRXCR2 (glutaredoxin and cysteine rich domain containing 2): supportive (autosomal recessive, Orphanet) PMID:24619944
- ELMOD3 (ELMO domain containing 3): supportive (autosomal recessive, Orphanet) PMID:24039609
- NARS2 (asparaginyl-tRNA synthetase 2, mitochondrial): supportive (autosomal recessive, Orphanet) PMID:25807530
- EPS8 (EGFR pathway substrate 8, signaling adaptor): supportive (autosomal recessive, Orphanet) PMID:24741995
- CDH23 (cadherin related 23): supportive (autosomal recessive, Orphanet) PMID:20301607 PMID:24148127
- MYO7A (myosin VIIA): supportive (autosomal recessive, Orphanet) PMID:20301607 PMID:24148127
- TMC1 (transmembrane channel like 1): supportive (autosomal recessive, Orphanet) PMID:20301607 PMID:24148127
- GRAP (GRB2 related adaptor protein): supportive (autosomal recessive, Orphanet) PMID:30610177
- MARVELD2 (MARVEL domain containing 2): supportive (autosomal recessive, Orphanet) PMID:20301607 PMID:24148127
- GPSM2 (G protein signaling modulator 2): supportive (autosomal recessive, Orphanet) PMID:20301607 PMID:24148127
- TECTA (tectorin alpha): supportive (autosomal recessive, Orphanet) PMID:20301607 PMID:24148127
- PDZD7 (PDZ domain containing 7): definitive (unknown, ClinGen); strong (autosomal recessive, PanelApp Australia) PMID:19028668 PMID:20440071; supportive (autosomal recessive, Orphanet) PMID:26849169 PMID:29048736
- OTOF (otoferlin): supportive (autosomal recessive, Orphanet) PMID:20301607 PMID:24148127
- GIPC3 (GIPC PDZ domain containing family member 3): supportive (autosomal recessive, Orphanet) PMID:24148127
- LOXHD1 (lipoxygenase homology PLAT domains 1): supportive (autosomal recessive, Orphanet) PMID:20301607 PMID:24148127
- OTOA (otoancorin): supportive (autosomal recessive, Orphanet) PMID:20301607 PMID:24148127
- CDC14A (cell division cycle 14A): supportive (autosomal recessive, Orphanet) PMID:27259055
- TMIE (transmembrane inner ear): supportive (autosomal recessive, Orphanet) PMID:20301607 PMID:24148127
- STRC (stereocilin): supportive (autosomal recessive, Orphanet) PMID:20301607 PMID:24148127
- PPIP5K2 (diphosphoinositol pentakisphosphate kinase 2): supportive (autosomal recessive, Orphanet) PMID:29590114; limited (autosomal recessive, ClinGen) PMID:29590114
- SERPINB6 (serpin family B member 6): supportive (autosomal recessive, Orphanet) PMID:24148127
- LRTOMT (leucine rich transmembrane and O-methyltransferase domain containing): supportive (autosomal recessive, Orphanet) PMID:20301607 PMID:24148127
- USH1C (USH1 protein network component harmonin): supportive (autosomal recessive, Orphanet) PMID:20301607 PMID:24148127
- AFG2B (AAA ATPase AFG2B): supportive (autosomal recessive, Orphanet) PMID:34626583
- KARS1 (lysyl-tRNA synthetase 1): supportive (autosomal recessive, Orphanet) PMID:23768514
- MSRB3 (methionine sulfoxide reductase B3): supportive (autosomal recessive, Orphanet) PMID:24148127
- CLIC5 (CLIC family member 5): supportive (autosomal recessive, Orphanet) PMID:24781754
- MPZL2 (myelin protein zero like 2): supportive (autosomal recessive, Orphanet) PMID:29961571
